Organism: Homo sapiens
Source: Enrichr library Reactome 2022
Set type: genes taking part in a curated pathway
Resource: https://reactome.org/download-data

Genes (45):
- SERPING1 (serpin family G member 1)
- C5 (complement C5)
- C1R (complement C1r)
- CFH (complement factor H)
- AKR1C1 (aldo-keto reductase family 1 member C1)
- CD59 (CD59 molecule (CD59 blood group))
- C4B (complement C4B (Chido/Rodgers blood group))
- PSMA7 (proteasome 20S subunit alpha 7)
- CFHR5 (complement factor H related 5)
- CPB2 (carboxypeptidase B2)
- CFHR3 (complement factor H related 3)
- CFHR2 (complement factor H related 2)
- CR2 (complement C3d receptor 2)
- PROS1 (protein S)
- CFI (complement factor I)
- CFHR1 (complement factor H related 1)
- C4A (complement C4A (Chido/Rodgers blood group))
- C8B (complement C8 beta chain)
- CFB (complement factor B)
- C3AR1 (complement C3a receptor 1)
- ELANE (elastase, neutrophil expressed)
- TTF2 (transcription termination factor 2)
- CD55 (CD55 molecule (Cromer blood group))
- CLU (clusterin)
- C8A (complement C8 alpha chain)
- C4BPB (complement component 4 binding protein beta)
- VTN (vitronectin)
- C1QC (complement C1q C chain)
- C5AR1 (complement C5a receptor 1)
- CD46 (CD46 molecule)
- C1QA (complement C1q A chain)
- CR1 (complement C3b/C4b receptor 1 (Knops blood group))
- CPNE2 (copine 2)
- C8G (complement C8 gamma chain)
- CD19 (CD19 molecule)
- CPNE1 (copine 1)
- C1QB (complement C1q B chain)
- C1S (complement C1s)
- CFHR4 (complement factor H related 4)
- IGLL5 (immunoglobulin lambda like polypeptide 5)
- CD81 (CD81 molecule)
- C3 (complement C3)
- C5AR2 (complement C5a receptor 2)
- HNRNPC (heterogeneous nuclear ribonucleoprotein C)
- C4BPA (complement component 4 binding protein alpha)

Gene list: Regulation Of Complement Cascade R-HSA-977606
